# MP:0003793 abnormal submandibular gland morphology

Organism: Mus musculus
Source: Enrichr library MGI Mammalian Phenotype 2017
Set type: genes associated with a phenotype

Genes (9):
Ccr7, Cftr, E2f1, Fas, Gnptab, Ret, Rrm2b, Shh, Tfcp2l1
